response to starvation
Arabidopsis thaliana, Gene Ontology annotations

Any process that results in a change in state or activity of a cell or an organism (in terms of movement, secretion, enzyme production, gene expression, etc.) as a result of a starvation stimulus, deprivation of nourishment.

Identifier: GO:0042594
Parent terms: is a response to stress; is a response to nutrient levels
Child terms with annotated genes: cellular response to starvation (184); response to nitrate starvation (14); response to carbon starvation (5); response to metal ion starvation (28); response to amino acid starvation (3)
Aspect: biological process
Evidence codes: IBA biological aspect of ancestor; IEP expression pattern; IMP mutant phenotype

Genes annotated directly (19):
- APG5 (autophagy protein Apg5 family): acts upstream of or within, IMP PMID:16040659
- AT1G22160 (senescence-associated family protein (DUF581)): involved in, IEP PMID:26442059
- AT1G53885 (linoleate 9S-lipoxygenase-4 protein, putative (DUF581)): involved in, IEP PMID:26442059
- AT1G53903 (linoleate 9S-lipoxygenase-4 protein, putative (DUF581)): involved in, IEP PMID:26442059
- AT1G78020 (senescence-associated family protein, putative (DUF581)): involved in, IEP PMID:26442059
- AT2G25690 (DUF581 family protein, putative (DUF581)): involved in, IEP PMID:26442059; IBA
- AT2G44670 (senescence-associated family protein (DUF581)): involved in, IEP PMID:26442059; IBA
- AT3G22550 (NAD(P)H-quinone oxidoreductase subunit, putative (DUF581)): involved in, IEP PMID:26442059
- AT3G63230 (senescence-associated-like protein (DUF581)): involved in, IEP PMID:26442059; IBA
- AT4G17670 (senescence-associated family protein (DUF581)): involved in, IEP PMID:26442059; IBA
- AT5G11460 (hypothetical protein (DUF581)): involved in, IEP PMID:26442059; IBA
- AT5G20700 (senescence-associated family protein, putative (DUF581)): involved in, IEP PMID:26442059
- AT5G47060 (hypothetical protein (DUF581)): involved in, IEP PMID:26442059; IBA
- AT5G65040 (senescence-associated family protein (DUF581)): involved in, IEP PMID:26442059
- AtATG18a (Transducin/WD40 repeat-like superfamily protein): acts upstream of or within, IEP PMID:15860012; IMP PMID:15860012
- ATG18G (autophagy 18 G-like protein): acts upstream of or within, IEP PMID:15860012 | involved in, IBA
- ATG18H (autophagy 18h-like protein): acts upstream of or within, IEP PMID:15860012 | involved in, IBA
- G18F (autophagy 18 F-like protein): acts upstream of or within, IEP PMID:15860012 | involved in, IBA
- GRV2 (DNAJ heat shock N-terminal domain-containing protein): acts upstream of or within, IMP PMID:17971043

Further genes annotated to more specific terms (218):
ABCG37 ACDO1 ACO1 ACO2 AGL26 AL6 ALN APG7 APG8A APG8H APS2 APS3 ASN1 AT1G04770 AT1G06830 AT1G12080 AT1G12390 AT1G15730 AT1G16950 AT1G18420 AT1G18910 AT1G21400 AT1G22730 AT1G25550 AT1G26520
AT1G29290 AT1G34047 AT1G43910 AT1G47395 AT1G47400 AT1G47485 AT1G55460 AT1G59835 AT1G62480 AT1G62880 AT1G67480 AT1G72180 AT1G78830 AT1G79600 AT2G23440 AT2G30766 AT2G35612 AT2G36255 AT2G47880 AT3G07700 AT3G13610 AT3G24120 AT3G25790 AT3G25795 AT3G42770
AT3G48390 AT3G49630 AT3G50210 AT3G50610 AT3G54470 AT3G59370 AT3G59930 AT4G11393 AT4G12090 AT4G33070 AT4G35270 AT4G39690 AT5G03545 AT5G22794 AT5G33355 AT5G35735 AT5G53420 AT5G63060 AT5G63190 AT5G66815 AT5G66816 ATG10 ATG6 ATG8B ATG8C
ATG8D ATG8E ATG8F ATG8G ATG8H ATH13 ATSDI1 BCE2 BGLU21 BGLU42 BHLH100 BHLH101 BHLH32 bHLH38 bHLH39 BTS bZIP1 BZIP53 BZO2H3 CARA CARB CAT1 CAT2 CAT3 CBL1
CEP7 CEP8 CGLD27 CIPK9 CLE14 DCL2 DGD2 DIN11 DIN4 DUR3 EBP ECIP1 EFS EIL1 EIL3 ETO1 FBX2 FRD3 GCN2 GRF3 HK3 HOS10 HRS1 ILA IREG2
LAC12 LPR1 LPR2 LSU1 LSU2 MGD2 MGDC MGL MIPS2 MYB10 MYB2 MYB28 MYB29 MYB34 MYB62 MYB72 NAC100 ndhJ NIT3 NPC3 NPC5 NPX1 NUDT16 NUDT17 NUDT18
NUDT21 NUDT4 NUDX13 PAH1 PAH2 PAP10 PAP11 PAP12 PAP19 PAP25 PAP5 PAP6 PCAP1 PCK1 PDR2 PERK13 PES1 PES2 PHF1 PHO1 PHO1;H1 PHO2 PHR1 PHT1;1 PHT1;2
PLDEPSILON PLDP2 PPC1 PPCK2 PRP3 PS2 PTAC17 PYE PYRB RAPTOR1 RAPTOR2 RGF1 RGF2 RHS13 RIF10 RNS1 SAB SEH1H SERAT2;1 SIZ1 SNF4 SPL7 SPX1 SPX2 SPX3
SPX4 SQD1 SQD2 SS2 SUE4 SULTR1;2 SUS4 SWEET16 SWEET17 TIR1 TOM40 UGP1 UPP VIP1 VPS41 WOL WRKY6 XIP1
